# choroidal neovascularization

Organism: Mus musculus (genes given as human orthologs)
Source: Harmonizome dataset MPO Gene-Phenotype Associations
Set type: phenotype
Association: gene-phenotype associations from phenotyping studies of knockout mice
Measurement: association by various assays depending on phenotype

new, abnormal, vessel development of the thin, highly vascularized membrane covering most of the posterior of the eye between the retina and the sclera (Mammalian Phenotype Ontology, MP_0005546)

Genes (15):
CD46, CX3CR1, CCR2, PLAT, ICAM1, NOS1, IL10, PLG, PLAU, NOS2, CCL13, ITGB2, ADAM15, CD44, VLDLR

Link: http://www.informatics.jax.org/searches/Phat.cgi?id=MP:0005546
